Disease: Laminin subunit alpha 2-related limb-girdle muscular dystrophy R23
Species: Homo sapiens
Database: Orphanet rare diseases and associated genes
Description: A rare autosomal recessive limb-girdle muscular dystrophy characterized by childhood to adult onset of slowly progressive limb girdle muscular weakness, often accompanied by calf hypertrophy, and moderately elevated creatine kinase levels. Patients remain ambulatory but may variably present mild intellectual disability, seizures, migraine, or cardiopulmonary involvement. Occurrence of dilated cardiomyopathy has been reported. Brain MRI typically shows hyperintensity in T2-weighted sequences. Muscle biopsy commonly reveals dystrophic features.
Identifier: ORPHA:565837
Parent terms: is a Autosomal recessive limb-girdle muscular dystrophy; is a Laminin subunit alpha 2-related muscular dystrophy

Associated genes (1):
- LAMA2 (laminin subunit alpha 2): disease-causing germline mutation(s), PMID:21953594
